Organism: Homo sapiens
Source: DSigDB
Evidence: PubChem bioassay activity

Targets (3):
- CFTR (CF transmembrane conductance regulator)
- IDH1 (isocitrate dehydrogenase (NADP(+)) 1): Potency 2.5929 uM
- TDP1 (tyrosyl-DNA phosphodiesterase 1): Potency 1.636 uM; Potency 2.9093 uM; Potency 4.1095 uM; Potency 5.8048 uM

Compound: 6-aminonicotinamide
